Organism: Homo sapiens
Source: Gene Ontology annotations
Aspect: biological process
Evidence codes: IEA electronic annotation

Genes annotated directly (1):
- RDH10 (retinol dehydrogenase 10): involved in, IEA

GO term: positive regulation of retinoic acid biosynthetic process
Any process that activates or increases the frequency, rate or extent of retinoic acid biosynthetic process.
Identifier: GO:1900054
Synonyms: activation of retinoic acid anabolic process; positive regulation of retinoic acid anabolic process; up regulation of retinoic acid anabolic process; up-regulation of retinoic acid anabolic process; upregulation of retinoic acid anabolic process
Parent terms: is a positive regulation of hormone metabolic process; is a positive regulation of vitamin metabolic process; is a positive regulation of lipid biosynthetic process; is a regulation of retinoic acid biosynthetic process
Regulates: positively regulates retinoic acid biosynthetic process
